Organism: Caenorhabditis elegans
Source: Gene Ontology annotations
Aspect: biological process
Evidence codes: IBA biological aspect of ancestor

Genes annotated directly (1):
- Y111B2A.12 (WD_REPEATS_REGION domain-containing protein): involved in, IBA

GO term: smooth muscle cell migration
The orderly movement of a smooth muscle cell from one site to another, often during the development of a multicellular organism.
Identifier: GO:0014909
Parent terms: is a muscle cell migration
